Organism: Homo sapiens
Source: Harmonizome dataset DisGeNET Gene-Disease Associations
Set type: disease
Association: gene-disease associations curated from genetic association studies
Measurement: genetic association by data aggregation from genome-wide association and other genetic association studies

Genes (15):
- TMCO1 (transmembrane and coiled-coil domains 1)
- GJA1 (gap junction protein alpha 1)
- TCTN3 (tectonic family member 3)
- DDX59 (DEAD-box helicase 59)
- NEK1 (NIMA related kinase 1)
- OFD1 (OFD1 centriole and centriolar satellite protein)
- ALX3 (ALX homeobox 3)
- PIGN (phosphatidylinositol glycan anchor biosynthesis class N)
- INTU (inturned planar cell polarity protein)
- ZSWIM6 (zinc finger SWIM-type containing 6)
- HYLS1 (HYLS1 centriolar and ciliogenesis associated)
- CELSR2 (cadherin EGF LAG seven-pass G-type receptor 2)
- GLI3 (GLI family zinc finger 3)
- RIPK4 (receptor interacting serine/threonine kinase 4)
- TGIF1 (TGFB induced factor homeobox 1)

Set: Median Cleft Lip
A type of cleft lip presenting as a midline (median) gap in the upper lip. (Human Phenotype Ontology, HP_0000161)
Link: https://www.disgenet.org/browser/0/1/0/C1850256
